# ampulla of vater neoplasm

Organism: Homo sapiens
Source: Harmonizome dataset DISEASES Text-mining Gene-Disease Association Evidence Scores
Set type: disease
Association: gene-disease associations from automated text-mining of biomedical literature
Measurement: association by text-mining

Genes (9):
SYP, SST, NTS, CHGA, ENO2, BCL2, CD5, GAST, NRAS
